HP_TRIGONOCEPHALY
Homo sapiens, MSigDB 2026.2.Hs, Human Phenotype Ontology

Trigonocephaly. Wedge-shaped, or triangular head, with the apex of the triangle at the midline of the forehead and the base of the triangle at the occiput. [PMID:19125436]

Exact source: HP:0000243

Members (48):
- ACTB (actin beta)
- ACTG1 (actin gamma 1)
- ADNP (activity dependent neuroprotector homeobox)
- ARHGEF9 (Cdc42 guanine nucleotide exchange factor 9)
- ASXL1 (ASXL transcriptional regulator 1)
- ASXL3 (ASXL transcriptional regulator 3)
- C2CD3 (C2 domain containing 3 centriole elongation regulator)
- CACHD1 (cache domain containing 1)
- CD96 (CD96 molecule)
- CHD4 (chromodomain helicase DNA binding protein 4)
- DPF2 (double PHD fingers 2)
- DPH1 (diphthamide biosynthesis 1)
- DPH2 (diphthamide biosynthesis 2)
- DPM1 (dolichyl-phosphate mannosyltransferase subunit 1, catalytic)
- DPM2 (dolichyl-phosphate mannosyltransferase subunit 2, regulatory)
- EFTUD2 (elongation factor Tu GTP binding domain containing 2)
- ERI1 (exoribonuclease 1)
- FGFR1 (fibroblast growth factor receptor 1)
- FGFR2 (fibroblast growth factor receptor 2)
- FLCN (folliculin)
- FLI1 (Fli-1 proto-oncogene, ETS transcription factor)
- FREM1 (FRAS1 related extracellular matrix 1)
- FRMPD4 (FERM and PDZ domain containing 4)
- GLI3 (GLI family zinc finger 3)
- GNPTAB (N-acetylglucosamine-1-phosphate transferase subunits alpha and beta)
- GPC3 (glypican 3)
- GTF2H5 (general transcription factor IIH subunit 5)
- HUWE1 (HECT, UBA and WWE domain containing E3 ubiquitin protein ligase 1)
- IFT140 (intraflagellar transport 140)
- IL11RA (interleukin 11 receptor subunit alpha)
- KLHL20 (kelch like family member 20)
- LMNB1 (lamin B1)
- LMNB2 (lamin B2)
- MEGF8 (multiple EGF like domains 8)
- MSX2 (msh homeobox 2)
- MYSM1 (Myb like, SWIRM and MPN domains 1)
- NUP188 (nucleoporin 188)
- PAN2 (poly(A) specific ribonuclease subunit PAN2)
- PDHX (pyruvate dehydrogenase complex component X)
- PLOD1 (procollagen-lysine,2-oxoglutarate 5-dioxygenase 1)
- PPP3CA (protein phosphatase 3 catalytic subunit alpha)
- PTCH1 (patched 1)
- RAI1 (retinoic acid induced 1)
- RB1 (RB transcriptional corepressor 1)
- SLC6A9 (solute carrier family 6 member 9)
- SOX4 (SRY-box transcription factor 4)
- USP7 (ubiquitin specific peptidase 7)
- ZIC2 (Zic family zinc finger 2)
